Signature: Breast_Bertucci02_23genes
Species: Homo sapiens
Database: GeneSigDB
Description: Figure 2A. Molecular Classification of poor-prognosis breast tumors; a 23-gene set we identified a predictor set of 23 genes whose expression patterns differentiated two groups of breast cancer patients with different survival after adjuvant chemotherapy
Tissue: Breast
Study organism: Human
Platform: Custom cDNA Array
Source paper: PMID 12538167, Figure2A1

Genes (20):
ANG, CDH1, CRABP2, CSF1, EFNA1, EGFR, ERBB2, GATA3, GZMB, IGF2, MST1, MYB, MYBL2, MYC, PLAT, SOX4, SOX9, SRF, TOP2B, XBP1
